guanine salvage
Bos taurus, Gene Ontology annotations

Any process that generates guanine, 2-amino-6-hydroxypurine, from derivatives of it without de novo synthesis.

Identifier: GO:0006178
Parent terms: is a purine nucleobase salvage; is a guanine biosynthetic process
Aspect: biological process
Evidence codes: IBA biological aspect of ancestor; ISS sequence or structural similarity

Genes annotated directly (2):
- E1BA06: involved in, IBA
- HPRT1 (hypoxanthine phosphoribosyltransferase 1): involved in, ISS; IBA
